# Wnt signaling pathway, regulating spindle positioning

Organism: Caenorhabditis elegans
Source: Gene Ontology annotations
Aspect: biological process
Evidence codes: IGI genetic interaction; IMP mutant phenotype

The series of molecular signals initiated by binding of Wnt protein to a frizzled family receptor on the surface of the target cell and ending with the positioning of the mitotic spindle.

Genes annotated directly (7):
- dsh-2 (DiSHevelled related): involved in, IGI with mig-5 PMID:15572126; IGI with src-1 PMID:15572126; IMP PMID:15572126
- gsk-3 (Glycogen synthase kinase-3): involved in, IMP (occurs in EMS) PMID:10444600
- kin-19 (Casein kinase I isoform alpha): involved in, IMP PMID:15572126
- mig-14 (Protein wntless homolog): involved in, IMP (occurs in Psub2) PMID:10444600
- mig-5 (Segment polarity protein dishevelled homolog mig-5): involved in, IGI with dsh-2 PMID:15572126; IMP PMID:15572126
- mom-1 (Protein-serine O-palmitoleoyltransferase porcupine): involved in, IMP (occurs in Psub2) PMID:10444600; IMP (occurs in Psub2) PMID:9288749; IMP PMID:9288750
- mom-5 (Protein mom-5): involved in, IMP (occurs in EMS) PMID:10444600; IMP PMID:9288750

Identifier: GO:0060069
Synonyms: Wnt receptor signaling pathway, regulating spindle positioning; Wnt receptor signalling pathway, regulating spindle positioning; Wnt-activated signaling pathway, regulating spindle positioning
Parent terms: is a regulation of cell cycle process; is a regulation of localization; is a non-canonical Wnt signaling pathway; is a regulation of microtubule cytoskeleton organization
Regulates: regulates establishment of mitotic spindle localization
